Disease: spermatogenic failure 100
Species: Drosophila melanogaster
Database: Alliance of Genome Resources disease annotations
Description: A spermatogenic failure characterized by male infertility due to asthenoteratozoospermia resulting from multiple morphologic abnormalities of the sperm flagella that has material basis in homozygous or compound heterozygous mutation in the DNAH12 gene on chromosome 3p14.
Identifier: DOID:0070729
Synonyms: SPGF100
Parent terms: is a autosomal recessive disease; is a spermatogenic failure
Evidence codes: IEA electronic annotation

Associated genes (1):
- Dhc62B (Dynein heavy chain at 62B): implicated via orthology, IEA based on DNAH12 (Hsa)
